# Retinal ganglion cell, Eye

Organism: Homo sapiens
Source: CellMarker 2.0
Tissue: Eye
Condition: normal

Marker genes (1):
- RBPMS (RNA binding protein, mRNA processing factor): experiment (PMID 31848347)

Cell Ontology: CL:0000740
Papers: Single-nuclei RNA-seq on human retinal tissue provides improved transcriptome profiling. Nature communications 2019 (PMID 31848347)
